microRNA set: P00004 Alzheimer disease presenilin pathway
Species: Homo sapiens
Database: miEAA, miRWalk Pathways mature

microRNAs (161):
hsa-miR-93-5p, hsa-miR-34a-5p, hsa-miR-26a-5p, hsa-miR-1-3p, hsa-miR-20a-5p, hsa-miR-661, hsa-miR-17-3p, hsa-miR-877-5p, hsa-miR-106a-5p, hsa-miR-130a-3p, hsa-miR-423-3p, hsa-miR-21-5p, hsa-let-7e-5p, hsa-miR-17-5p, hsa-miR-126-5p, hsa-miR-520c-3p, hsa-miR-18a-5p, hsa-miR-500a-5p, hsa-miR-877-3p, hsa-let-7e, hsa-miR-330-3p, hsa-miR-30c-5p, hsa-miR-10b-5p, hsa-miR-98-5p, hsa-miR-449a,
hsa-miR-423-5p, hsa-miR-204-5p, hsa-miR-425-5p, hsa-miR-93-3p, hsa-miR-15a-5p, hsa-miR-532-3p, hsa-miR-130b-5p, hsa-miR-372-3p, hsa-miR-324-5p, hsa-miR-146b-5p, hsa-miR-128-3p, hsa-miR-186-5p, hsa-miR-1307-3p, hsa-miR-455-3p, hsa-miR-27a-3p, hsa-miR-378a-3p, hsa-miR-185-5p, hsa-miR-140-5p, hsa-miR-940, hsa-miR-181a-5p, hsa-miR-34b-3p, hsa-miR-200a-3p, hsa-miR-99b-3p, hsa-miR-1295a, hsa-miR-215-5p,
hsa-miR-424-5p, hsa-miR-3176, hsa-miR-31-5p, hsa-miR-126-3p, hsa-miR-338-5p, hsa-miR-103a-3p, hsa-miR-339-5p, hsa-miR-200b-3p, hsa-miR-205-5p, hsa-miR-615-3p, hsa-miR-324-3p, hsa-miR-181c-3p, hsa-miR-328-3p, hsa-mir-328, hsa-miR-652-3p, hsa-miR-221-3p, hsa-let-7c-5p, hsa-miR-744-5p, hsa-miR-23b-3p, hsa-miR-155-5p, hsa-miR-361-5p, hsa-miR-130b-3p, hsa-miR-3620-3p, hsa-let-7a-5p, hsa-miR-454-3p,
hsa-miR-192-5p, hsa-miR-27b-3p, hsa-miR-196a-5p, hsa-miR-26b-5p, hsa-miR-183-5p, hsa-miR-216a-5p, hsa-miR-18a-3p, hsa-miR-125b-5p, hsa-miR-144-3p, hsa-miR-145-5p, hsa-miR-296-3p, hsa-miR-150-5p, hsa-miR-24-3p, hsa-miR-141-3p, hsa-miR-30a-5p, hsa-miR-122-5p, hsa-miR-375-3p, hsa-miR-1227-3p, hsa-miR-429, hsa-miR-106b-5p, hsa-miR-1303, hsa-miR-7-5p, hsa-miR-200c-3p, hsa-miR-100-5p, hsa-miR-338-3p,
hsa-miR-29b-3p, hsa-miR-374b-5p, hsa-miR-10a-5p, hsa-let-7d-5p, hsa-miR-644a, hsa-miR-935, hsa-miR-29a-3p, hsa-miR-298, hsa-miR-124-3p, hsa-miR-34c-5p, hsa-miR-1301-3p, hsa-miR-138-5p, hsa-miR-346, hsa-miR-608, hsa-miR-708-5p, hsa-miR-16-5p, hsa-miR-1180-3p, hsa-miR-19b-3p, hsa-miR-181c-5p, hsa-miR-769-3p, hsa-miR-29b-2-5p, hsa-miR-545-3p, hsa-miR-769-5p, hsa-miR-19a-3p, hsa-let-7b-5p,
hsa-miR-99b-5p, hsa-miR-129-5p, hsa-miR-9-5p, hsa-miR-342-3p, hsa-miR-628-3p, hsa-miR-320a-3p, hsa-miR-1226-3p, hsa-miR-29c-3p, hsa-miR-197-3p, hsa-miR-484, hsa-miR-132-3p, hsa-miR-199a-3p, hsa-miR-15b-5p, hsa-miR-25-3p, hsa-miR-146a-5p, hsa-mir-31, hsa-miR-149-5p, hsa-miR-92a-3p, hsa-miR-107, hsa-miR-222-3p, hsa-miR-373-3p, hsa-miR-562, hsa-miR-331-3p, hsa-miR-326, hsa-miR-451a,
hsa-miR-148b-3p, hsa-miR-143-3p, hsa-miR-101-3p, hsa-miR-214-3p, hsa-miR-302d-3p, hsa-miR-193b-3p, hsa-miR-1260b, hsa-mir-520c, hsa-miR-335-5p, hsa-miR-766-3p, hsa-miR-206
